RAB2B (Homo sapiens): relations recorded in MSigDB transcription factor motif sets

RAB2B has its expression controlled by ALX1; EN1; GABPA; GABPB2; OR5I1; SP1; SPI1; TRAF4; ZEB1.